Organism: Schizosaccharomyces pombe
Source: PomBase single-locus phenotype annotations

Genes whose perturbation gives this phenotype (2):
- rep2 (transcriptional activator MBF subunit Rep2): rep2delta (deletion, Chromatin immunoprecipitation experiment) PMID:30134042
- res2 (MBF transcription factor complex subunit Res2): res2delta (deletion, Chromatin immunoprecipitation experiment) PMID:30134042

Phenotype: normal protein localization to chromatin at MCB promoters during vegetative growth
A cell phenotype observed in the vegetative growth phase of the life cycle in which the localization of a protein to chromatin at promoters that contain MCB sites is normal (i.e. indistinguishable from wild type).
Identifier: FYPO:0006739
Synonyms: normal protein localisation to chromatin at MCB promoters during vegetative growth; normal protein localization to chromatin at MCB-containing promoters during vegetative growth
Parent terms: is a normal protein localization to chromatin during vegetative growth
